abnormal cilium morphology
Mus musculus, Mouse Genome Informatics, Mammalian Phenotype annotations of single-gene genotypes

any structural anomaly of the specialized eukaryotic organelle that consists of a filiform extrusion of the cell surface; each cilium is bounded by an extrusion of the cytoplasmic (plasma) membrane, and contains a regular longitudinal array of microtubules, anchored basally in a centriole

Identifier: MP:0013202
Synonyms: abnormal eukaryotic flagellum morphology; abnormal flagellum morphology
Parent terms: is a abnormal cell morphology
Child terms with annotated genes: abnormal primary cilium morphology (120); abnormal motile cilium morphology (374)
Further genes annotated only to more specific terms: 413

Genes whose perturbation gives this phenotype (27):
- Cdk20 (cyclin dependent kinase 20): Cdk20<tm1.1Jegg>/Cdk20<tm1.1Jegg> PMID:28817564
- Tmem216 (transmembrane protein 216): Tmem216<em1Cya>/Tmem216<em1Cya> PMID:38261656
- Dync2i2 (dynein 2 intermediate chain 2): Dync2i2<Tn(pb-Act-RFP)1.1Zhu>/Dync2i2<Tn(pb-Act-RFP)1.1Zhu> PMID:37228654
- Wdpcp (WD repeat containing planar cell polarity effector): Wdpcp<cys40>/Wdpcp<cys40> PMID:24302887
- Ccdc28b (coiled coil domain containing 28B): Ccdc28b<em1Jlba>/Ccdc28b<em1Jlba> PMID:35653384
- Intu (inturned planar cell polarity protein): Intu<tm1.2Aliu>/Intu<tm1.2Aliu> PMID:20067783; Intu<dtm>/Intu<dtm> PMID:25774014
- Dync2i1 (dynein 2 intermediate chain 1): Dync2i1<Tn(pb-Act-RFP)1.1Zhu>/Dync2i1<Tn(pb-Act-RFP)1.1Zhu> PMID:37228654
- Tmem107 (transmembrane protein 107): Tmem107<schlei>/Tmem107<schlei> PMID:22698544
- Inpp5e (inositol polyphosphate-5-phosphatase E): Inpp5e<tm1.2Ssch>/Inpp5e<tm1.2Ssch> PMID:19668215
- Cep290 (centrosomal protein 290): Cep290<rd16>/Cep290<rd16> PMID:24051377
- Wdr19 (WD repeat domain 19): Wdr19<twto>/Wdr19<twto> PMID:22228095; Wdr19<dmhd>/Wdr19<dmhd> PMID:22228095
- Tmem67 (transmembrane protein 67): Tmem67<tm1Dgen>/Tmem67<tm1Dgen> PMID:23283079
- 2700049A03Rik (RIKEN cDNA 2700049A03 gene): 2700049A03Rik<tm1Blnw>/2700049A03Rik<tm1Blnw> PMID:25251415
- Mbd4 (methyl-CpG binding domain protein 4): Mbd4/Ift122<tm1Abc>/Mbd4/Ift122<tm1Abc> PMID:19000668
- Tctn3 (tectonic family member 3): Tctn3<tm2(Tctn1)Blnw>/Tctn3<tm2(Tctn1)Blnw> PMID:28800946; Tctn3<tm3(Tctn2)Blnw>/Tctn3<tm3(Tctn2)Blnw> PMID:28800946; Tctn3<tm1.2Blnw>/Tctn3<tm1.2Blnw> PMID:28800946
- Arhgap35 (Rho GTPase activating protein 35): Arhgap35<m1Bchd>/Arhgap35<m1Bchd> PMID:26859289
- Enkd1 (enkurin domain containing 1): Enkd1<em1Jzho>/Enkd1<em1Jzho> PMID:35301795
- Cimap3 (ciliary microtubule associated protein 3): Cimap3<tm1.1Heli>/Cimap3<+> PMID:20643351
- Dync2h1 (dynein cytoplasmic 2 heavy chain 1): Dync2h1<ttn>/Dync2h1<ttn> PMID:18488998
- Ahi1 (Abelson helper integration site 1): Ahi1<tm1Rujf>/Ahi1<tm1Rujf> PMID:19625297
- Cep120 (centrosomal protein 120): Cep120<tm1.2Blnw>/Cep120<tm1.2Blnw> PMID:25251415
- Ift38 (intraflagellar transport 38): Cluap1<tm1.2Hmd>/Cluap1<tm1.2Hmd> PMID:23742838
- Ttbk2 (tau tubulin kinase 2): Ttbk2<bby>/Ttbk2<bby> PMID:23141541; Ttbk2<tm1a(EUCOMM)Hmgu>/Ttbk2<tm1a(EUCOMM)Hmgu> PMID:30532139; Ttbk2<bby>/Ttbk2<tm1a(EUCOMM)Hmgu> PMID:30532139; 1 more
- Ift172 (intraflagellar transport 172): Ift172<wim>/Ift172<wim> PMID:18488998; Ift172<avc1>/Ift172<avc1> PMID:21653639; Ift172<avc1>/Ift172<wim> PMID:21653639
- Ccp110 (centriolar coiled coil protein 110): Ccp110<tm1.2Asw>/Ccp110<tm1.2Asw> PMID:26965371
- Bbs7 (Bardet-Biedl syndrome 7): Bbs7<tm1Vcs>/Bbs7<tm1Vcs> PMID:23572516
- Ift122 (intraflagellar transport 122): Ift122<sopb>/Ift122<sopb> PMID:21209331; Mbd4/Ift122<tm1Abc>/Mbd4/Ift122<tm1Abc> PMID:19000668
